TMEM185A (Homo sapiens): relations recorded in MSigDB transcription factor motif sets

TMEM185A has its expression controlled by ATP12A; ETS1; ETV7; FOXA1; FOXF2; KLF12; NFIL3; NR3C1; NRF1; SPI1; TCF3; VDR; VSX1.